Organism: Danio rerio
Source: ZFIN single-gene phenotypes, by affected structure or process
Aspect: zebrafish anatomy

Genes whose perturbation gives this phenotype (5):
- ackr5 (atypical chemokine receptor 5): (hematopoietic multipotent progenitor cell decreased amount) la2Tg; sd2Tg + MO1-ackr5 ZDB-PUB-210401-3
- etsrp (ETS1-related protein): (decreased amount) WT + MO2-etsrp ZDB-PUB-180513-11
- fga (fibrinogen alpha chain): (platelet aggregation disrupted) sd2Tg + MO1-fga (TU) ZDB-PUB-201120-76; (platelet aggregation decreased process quality) fga<ug701/ug701>; la2Tg ZDB-PUB-201120-76; (blood coagulation, fibrin clot formation decreased process quality) fga<ug701/ug701>; la2Tg ZDB-PUB-201120-76; 1 more
- flt4 (fms related receptor tyrosine kinase 4): (vascular sprouts decreased amount) flt4<um200/um200> ZDB-PUB-160914-3; (vascular sprouts decreased amount) flt4<um131/um131> ZDB-PUB-160914-3
- twsg1b (twisted gastrulation BMP signaling modulator 1b): (malformed) y1Tg + MO1-twsg1b ZDB-PUB-130605-21

Phenotype: posterior caudal vein
Identifier: ZFA:0001063
Parent terms: is a anatomical entity; is a vein; part of post-vent vasculature
